Organism: Homo sapiens
Source: Harmonizome dataset Rummagene Transcription Factor Associations 2026
Set type: transcription factor
Association: gene-transcription factor associations from automated text-mining of biomedical literature
Measurement: association by text-mining

Genes (37):
ACBD6 BICDL1 CEL DDX51 DNAJB4 FGFBP3 GYG2 ING4 KANSL1L LMBRD2 LUC7L NBPF1 NEDD9 OSTM1 P2RY11 P3H3 RAB9B RABIF RASGEF1B RELB SEC61A2 SLC1A4 SLC38A10 SLC38A6 SLX4IP
SOCS2 SORBS2 SOX9 SPTAN1 ST6GALNAC5 TESK1 THAP10 TMEM184C YIPF4 ZNF341 ZNF596 ZNF771

Set: PMC11952327-media-1.pdf-11-ZSCAN16_ZSCAN16
Study: PMC11952327
